# Ikzf3 (IKAROS family zinc finger 3)

Organism: Mus musculus
Source: RegNetwork

Targets (6):
- Chd3 (chromodomain helicase DNA binding protein 3)
- Foxp3 (forkhead box P3)
- Ikzf1 (IKAROS family zinc finger 1)
- LOC100044900
- Sumo1 (small ubiquitin-like modifier 1)
- Uba2 (ubiquitin-like modifier activating enzyme 2)
